# Charcot-Marie-Tooth disease type 4A

Organism: Mus musculus
Source: Alliance of Genome Resources disease annotations
Evidence codes: IEA electronic annotation

A Charcot-Marie-Tooth disease type 4 that has material basis in mutation in the gene encoding ganglioside-induced differentiation-associated protein-1 (GDAP1) on chromosome 8q21.

Associated genes (1):
- Gdap1 (ganglioside-induced differentiation-associated-protein 1): implicated via orthology, IEA based on GDAP1 (Hsa)

Identifier: DOID:0110185
Synonyms: Charcot-Marie-Tooth disease, demyelinating, autosomal recessive, type 4A; Charcot-Marie-Tooth disease, demyelinating, type 4A; Charcot-Marie-Tooth neuropathy type 4A; CMT4A
Parent terms: is a Charcot-Marie-Tooth disease type 4; is a autosomal recessive disease
